Organism: Homo sapiens
Source: miEAA, NPInter precursor

microRNAs (2):
- hsa-mir-6838
- hsa-mir-107

microRNA set: RP11-830F9.7
